autophagosome organization
Arabidopsis thaliana, Gene Ontology annotations

A process that is carried out at the cellular level which results in the assembly, arrangement of constituent parts, or disassembly of an autophagosome.

Identifier: GO:1905037
Synonyms: autophagic vacuole organization
Parent terms: is a vacuole organization; part of macroautophagy
Child terms with annotated genes: autophagosome assembly (44)
Aspect: biological process
Evidence codes: IBA biological aspect of ancestor; IMP mutant phenotype

Genes annotated directly (2):
- AT5G43560 (TRAF-like superfamily protein): acts upstream of or within, IMP PMID:28351989 | involved in, IBA
- AT1G04300 (TRAF-like superfamily protein): acts upstream of or within, IMP PMID:28351989 | involved in, IBA

Genes annotated directly: involved in, IBA (4):
AT5G52330 ATG18G ATG18H G18F

Further genes annotated to more specific terms (44):
- ATG8C (Ubiquitin-like superfamily protein)
- ATG18B (autophagy 18 B-like protein)
- AT3G18770 (Autophagy-related protein 13)
- AT2G44140 (Peptidase family C54 protein)
- APG9 (autophagy 9 (APG9))
- APG12B (Ubiquitin-like superfamily protein)
- AT1G49180 (protein kinase family protein)
- AT5G43930 (Transducin family protein / WD-40 repeat family protein)
- ATG6 (AUTOPHAGY 6)
- ATG12A (Ubiquitin-like superfamily protein)
- AtATG18a (Transducin/WD40 repeat-like superfamily protein)
- AT3G59950 (Peptidase family C54 protein)
- AT5G50230 (Transducin/WD40 repeat-like superfamily protein)
- APG8H (Ubiquitin-like superfamily protein)
- AT3G61960 (Protein kinase superfamily protein)
- ATG18D (autophagy 18 D-like protein)
- APG8A (Ubiquitin-like superfamily protein)
- ATG8H (Ubiquitin-like superfamily protein)
- VPS34 (vacuolar protein sorting 34)
- AT4G17790 (SNARE associated Golgi protein family)
- AT5G66930 (meiotically up-regulated protein)
- APG7 (ThiF family protein)
- ATG8E (AUTOPHAGY 8E)
- ATG2
- ATG13 (Autophagy-related protein 13)
- AT4G09580 (SNARE associated Golgi protein family)
- G18E (autophagy-related protein 18E)
- AT1G71940 (SNARE associated Golgi protein family)
- ATG3 (autophagy 3 (APG3))
- VAMP724 (vesicle-associated membrane protein 724)
- ATG8D (Ubiquitin-like superfamily protein)
- AT1G04140 (Transducin family protein / WD-40 repeat family protein)
- ATG8F (Ubiquitin-like superfamily protein)
- ATG8B (Ubiquitin-like superfamily protein)
- BI1 (BAX inhibitor 1)
- ATG18C (autophagy-like protein)
- AT3G50590 (Transducin/WD40 repeat-like superfamily protein)
- APG5 (autophagy protein Apg5 family)
- AT4G30790 (autophagy-like protein)
- ATG8G (Ubiquitin-like superfamily protein)
- ATI1 (mesoderm induction early response protein)
- ATI2 (mesoderm induction early response protein)
- ATG10 (autophagocytosis-associated family protein)
- VAMP726 (vesicle-associated membrane protein 726)
